Organism: Homo sapiens
Source: Harmonizome dataset GEO Signatures of Differentially Expressed Genes for Diseases
Set type: disease perturbation
Association: gene-disease associations by differential expression of gene following disease perturbation
Measurement: gene expression by microarray

Increased expression (300):
KYAT3, H1-8, TRIM44, HGF, MNAT1, LOC728637, PDE3B, VAPA, ZBED3, EIF4B, IL36A, PSPC1, GATA6, CA3, GRAMD1A, CFAP300, WDR17, NPTXR, HSD17B4, SLC9A6, USP34, MOCS1, MZT2A, TRIM28, TASL,
CBFA2T3, GGH, MTAP, SNRPN, TCF7L2, UNG, STAM2, ZNF175, ZBTB24, CASC3, USP28, CARMIL1, PAEP, GNAT1, PDX1, CTDSPL, TEX22, IYD, CEP57, GPX2, OLFML3, CFAP206, PLCD4, URGCP, ZNF790-AS1,
EPN1, ASB4, TOM1L2, JCHAIN, MAP3K11, ZIC3, PPARA, FSTL1, IL21R, CDH23, MAEL, SLC2A10, MAPK7, PTPRN2, RTN3, HCFC1, CLCN7, GABBR1, CTSV, ZBTB48, PCM1, ARL11, PIP4P1, C8orf58, FSCN3,
POU6F1, ASGR1, MAPKBP1, SEC23IP, FEV, MXD4, IKZF2, LTA4H, SCN5A, PHEX, TNIP3, SLC1A6, DDX5, BRPF1, PHACTR1, ATP1B1, ACP6, RTN4, ITM2B, LRRTM3, CDSN, ZNF443, SHROOM3, KBTBD11, NCALD,
TSPAN14, MED13, HDHD3, LTB, ETV5, IFNAR1, PQBP1, SLC41A2, IL12RB1, EFNA2, H2BC10, RNF170, AKAP14, ADAM3A, CDC42SE2, RPL4, POLR2J4, EPB41L3, CAND2, SMC6, ANKH, ABCB1, GSS, CCK, MYLK,
KLRB1, TSFM, RFC2, CYP1A1, TP53INP1, GLRX2, SEC31A, SLC68A1, DKC1, IL9R, UBXN1, CSN2, FLOT1, GK, LBP, SLC25A19, CSNK2A1, REV1, PLAT, ZUP1, SLC37A2, EIF4A3, KCNK2, MED14, CRBN,
TWSG1, B4GALT1, DIXDC1, MTBP, CYP1B1, LTBP1, TP53TG3, PANX1, DGAT2, COA1, SEMA5A, FRY, PLEKHA5, GPR3, CNNM2, KLRD1, CLCF1, MCM5, LAMB3, PNO1, GTF3A, CPN2, TAS2R1, ALS2, EYA1,
ING1, NCKAP1L, MAP2K7, SLC19A3, NDUFS5, ADSS2, TRIM6-TRIM34, KCND3, AGBL5, GNPAT, PDE8B, CTTN, UFM1, HMGCR, TMED5, ITIH1, RAMAC, NEK6, LARP6, PABPC1, PROK1, HMGA1, RNF44, VTI1A, TOP6BL,
TMEM248, PIP5K1B, ARIH1, LOC340107, STX7, PRKCA, RSPRY1, NPM3, NFYA, RPAP3, FBXO28, BDH1, RAP2B, PPP1CB, TNFRSF1A, TEX2, ANK3, PCDH12, TEAD4, ELK4, SLC35A3, HLX, TRH, APH1A, RNF34,
MBD3, AGPS, GNB1L, MARK1, ATP5PB, PEX3, RACGAP1, PDF, PCDHB6, CCNB1, C1RL, FSCN2, SLC11A2, PROKR2, MGC16275, RGL2, MRPS18B, LGI2, DENND5A, CASK, GCNT1, RAD21, NFAT5, HECTD1, DCLRE1C,
CALB2, CTNND1, NUCLEOLIN, TIPE2, IMP4, CD4, CAPN9, ZBTB20, RNASEH2C, COQ7, EGLN1, HSPB7, DMGDH, XRCC3, BACE2, LYRM7, N4BP2L1, HRH3, BFAR, EPM2A, FGF23, MCL1, SLC15A1, MGA, CNN3,
PTEN, KDM4C, PIAS2, TRAM1, WHR1, ATXN1, FAF2, LOC145678, B3GAT3, MS4A6E, SUN5, MACROH2A1, DRD3, AKT3, PPP2R2B, RPL37A, UMPS, RASGRF1, IRGC, NFIC, TOMM7, ATP6V1E1, PHLDA1, HDAC2, IREB2

Decreased expression (300):
IGF2, STXBP5L, KNL1, TRO, FMNL3, HIPK3, CCL7, CA4, MRAS, VAV3, SPATA6, DNTT, NAP1L4, ACO2, TBC1D17, DERA, ZMIZ1, ANP32B, NMBR, ITGA8, ORC5, ANKRD26, RBM17, MAP4K5, TLR8,
BTF3L4, SMG1, H4C2, PRRX2, RHOBTB2, DYNC2H1, SCN4A, LAT2, NRF1, CSNK1G3, VIPAS39, DOCK8, YWHAE, KLK10, ZNF622, PADI2, NPC2, FKBP3, BEST3, CPLX2, CCDC90B, NFIL3, THBS2, HOXB1, RBL1,
TM7SF2, ILKAP, LRP11, TBX5, MBD5, CENPL, RCBTB2, MARVELD3, ARFRP1, PCNX4, MYEF2, RNF181, DCTN2, SCAI, ERBB2, PPP1CA, ABHD13, CBX5, PALM2AKAP2, LMBRD2, TMEM50A, SLC4A8, CSTF3, TAB1, CACNB2,
BECN1, RNF5, SPATA4, KMO, SEC11C, PRKCQ, NUP37, NUDT5, TAC1, ENPP5, STX3, BCAS3, ATP11B, CCDC88B, CHN1, PTPRM, PPP1R1C, NCOA6, OR3A1, THBS3, MAP3K2, RNF6, CFAP107, IER3, MAGEA3,
PTAR1, RPN1, DYRK3, PTPRN, ASPHD1, CDK2AP1, PPP1R12A, ATXN2L, SMC3, POSTN, GTF2A2, GRINA, MASP2, SESN2, ECE2, LRCH4, SPTBN1, LTV1, CRYBB2, PNLDC1, ADGRB3, MECP2, RINT1, MVD, GRM5,
MAPK8IP3, SLC38A1, VEGFA, FGB, ANGEL2, ZNF672, ZNF22, HECW1-IT1, TCF3, CCDC43, PARK7, GBP4, ZNF254, MYL10, SLC25A40, DKFZP547J0410, PRKD3, ATP5MC2, PXMP2, ANTKMT, GRIK1, PAK1IP1, ZNF12, CNOT4, PAK5,
EIF1B, WASF3, GPATCH4, PGCKA1, C12orf43, BAAT, CDH3, GANAB, PNPT1, SGK2, TEX56P, GRB10, PGGT1B, STK24, SORBS3, TMEM106B, ADORA3, COPS7A, GJA9, THUMPD1, MAP2K2, SACM1L, DRC7, SHOC2, CCDC9B,
TTPAL, LDLR, ZBTB46, SHC2, KLK13, ZNF473, PNN, EIF4G3, GAS2, MAN1A1, MAP3K12, GM2A, PLCB1, LOC100653086, SZRD1, PRKACB, KCNJ8, CLTA, WDR54, SIX5, TNFAIP3, GOLM1, TREM2, NCK2, NFE2L2,
CRTC1, ENOX2, UQCRC1, CKS2, DIABLO, CHMP6, COQ9, ANAPC13, BARX2, GBP2, MAP6, CSRP3, TAGLN2, PCSK5, EIF2AK4, MPP7, DGUOK, FBXO25, PIK3CB, ASH1L, ORMDL2, DNAJC5B, SLC35B1, DDC, KRT73,
THEM4, VPS36, MMP15, ZNF32, ABHD2, STON1, KLF12, OR5M10, ATP8B1, RWDD1, STAU2, SLC46A2, SEC23B, LEPROTL1, PPP1R10, SDHAF4, RPL35, TYMP, SGSM1, KSR1, LAMB2, PTGES, GCDH, KAT2B, MRPS35,
TPP2, HEYL, RANBP3, TSSK3, TP73, NCOA5, RBM43, DOCK1, CRLF1, MORC4, DDX56, DCTD, SPTLC3, FN1, MED20, CCL4, IPO8, DNASE1L2, LYN, CPNE2, DMTF1, MAN1B1, PCDH7, INTU, PTP4A1,
SELL, STUB1, GALNT2, CYP24A1, CBLB, SLC4A3, FUT7, KLF1, OLIG2, NAGA, PGM1, SLC19A2, ITGA9, EIF4E2, DLGAP1, SYTL5, SIX1, CCNG2, RBMY1A1, ADRM1, GPR85, NSUN2, NFYB, EIF3C, KARS1

Gene list: Breast Cancer_Mammary Gland Tissue_GSE1378
Study: GSE1378
Link: http://www.ncbi.nlm.nih.gov/geo/query/acc.cgi?acc=GSE1378
